Organism: Rattus norvegicus
Source: Gene Ontology annotations
Aspect: biological process
Evidence codes: IEA electronic annotation; ISO sequence orthology

Genes annotated directly (1):
- Stub1 (STIP1 homology and U-box containing protein 1): involved in, IEA; ISO

GO term: positive regulation of chaperone-mediated protein complex assembly
Any process that increases the frequency, rate, or extent of chaperone-mediated protein complex assembly. Chaperone-mediated protein complex assembly is the aggregation, arrangement and bonding together of a set of components to form a protein complex, mediated by chaperone molecules that do not form part of the finished complex.
Identifier: GO:0090035
Parent terms: is a positive regulation of protein-containing complex assembly; is a regulation of chaperone-mediated protein complex assembly
Regulates: positively regulates chaperone-mediated protein complex assembly
